Organism: Mus musculus
Source: Gene Ontology annotations
Aspect: molecular function
Further genes annotated only to more specific terms: 1920
Evidence codes: IBA biological aspect of ancestor; IEA electronic annotation; IPI physical interaction; ISO sequence orthology; ISS sequence or structural similarity

Genes annotated directly (73):
- Cops5 (COP9 signalosome subunit 5): enables, IPI with Ddt PMID:21817065
- Kdm1a (lysine (K)-specific demethylase 1A): enables, IPI with Kdm4c PMID:17277772; IEA; ISO
- Tmbim6 (transmembrane BAX inhibitor motif containing 6): enables, IPI with Ern1 PMID:19328063; IEA; ISO
- Ldb1 (LIM domain binding 1): enables, IPI with Rlim PMID:11882901; IEA; ISO
- Trib3 (tribbles pseudokinase 3): enables, IPI with UniProtKB:Q13085 PMID:16794074
- Mcm10 (minichromosome maintenance 10 replication initiation factor): enables, IPI with Rtel1 PMID:24115439
- Rcor3 (REST corepressor 3): enables, IPI with Kdm1a (has input Kdm1a) PMID:24843136
- Ryr2 (ryanodine receptor 2, cardiac): enables, IPI with Pde4d (occurs in heart) PMID:16213210; IPI with Fkbp1b (occurs in heart) PMID:16213210; IPI with Fkbp1b (occurs in cardiac muscle cell) PMID:20080623; IPI with UniProtKB:P28161 PMID:22406107; 2 more
- Rcor2 (REST corepressor 2): enables, IPI with Kdm1a (has input Kdm1a) PMID:24843136
- Ldb2 (LIM domain binding 2): enables, IPI with Rlim PMID:11882901
- Adrb2 (adrenergic receptor, beta 2): enables, IPI with UniProtKB:P14270 (occurs in cardiac muscle cell) PMID:19801680
- Tspan17 (tetraspanin 17): enables, IPI with UniProtKB:Q10741 PMID:23035126; ISO
- Prkdc (protein kinase, DNA activated, catalytic polypeptide): enables, IPI with UniProtKB:P04797 PMID:20972425
- Myod1 (myogenic differentiation 1): enables, IPI with Kdm1a PMID:20833138
- Rfc2 (replication factor C (activator 1) 2): enables, IPI with Rtel1 PMID:24115439
- Notch2 (notch 2): enables, IPI with UniProtKB:Q9NWT6 PMID:17573339
- Tspan5 (tetraspanin 5): enables, IPI with UniProtKB:Q10741 PMID:23035126; IEA; ISO
- Kdm4c (lysine (K)-specific demethylase 4C): enables, IPI with Kdm1a PMID:17277772; IEA; ISO
- Lgals9 (lectin, galactose binding, soluble 9): enables, IPI with P4hb (occurs in T cell) PMID:21670307; ISO
- Mms19 (MMS19 cytosolic iron-sulfur assembly component): enables, IPI with Rtel1 PMID:24115439
- Rfc5 (replication factor C (activator 1) 5): enables, IPI with Rtel1 PMID:24115439
- Ankmy2 (ankyrin repeat and MYND domain containing 2): enables, IPI with UniProtKB:Q02846 PMID:21124868
- Parp4 (poly (ADP-ribose) polymerase family, member 4): enables, IEA; ISO PMID:15169895
- Tspan14 (tetraspanin 14): enables, IPI with UniProtKB:Q10741 PMID:23035126; IEA; ISO
- Aph1a (aph1 homolog A, gamma secretase subunit): enables, IPI with Psen1 PMID:12522139
- Ctnnb1 (catenin beta 1): enables, IPI with Pin1 (part of neuron differentiation) PMID:22645310; IEA; ISO
- Golga7b (golgin A7B): enables, IPI with Zdhhc5 PMID:31402609; ISO
- Dnmt3l (DNA methyltransferase 3-like): enables, IEA; ISO; ISS PMID:12202768
- Mapt (microtubule-associated protein tau): enables, IPI with Hdac6 (occurs in brain) PMID:19457097; IPI with Pin1 (occurs in brain; has input ATP) PMID:23362255; ISO
- Pde4dip (phosphodiesterase 4D interacting protein (myomegalin)): enables, ISO; ISS PMID:11134006
- Tspan33 (tetraspanin 33): enables, IPI with UniProtKB:Q10741 PMID:23035126; IEA; ISO
- Rela (Rela proto-oncogene, NFKB subunit): enables, IPI with Cth PMID:22244329
- Hand1 (heart and neural crest derivatives expressed 1): enables, IPI with Plk4 PMID:17891141
- Ar (androgen receptor): enables, IPI with Kdm4c PMID:17277772; IEA; ISO
- Itgb3 (integrin beta 3): enables, IPI with P4hb (occurs in T cell) PMID:21670307; IEA; ISO
- Hdac2 (histone deacetylase 2): enables, IPI with UniProtKB:P04797 PMID:20972425; ISO
- Kat8 (K(lysine) acetyltransferase 8): enables, IPI with UniProtKB:Q91YE5 PMID:19578370
- Prima1 (proline rich membrane anchor 1): enables, IPI with UniProtKB:P23795 PMID:11804574; IPI with UniProtKB:P37136 PMID:11804574
- Ube4b (ubiquitination factor E4B): enables, IPI with Vcp PMID:12504083
- Egr1 (early growth response 1): enables, IPI with Tet1 PMID:31467272
- Sirt1 (sirtuin 1): enables, IPI with UniProtKB:Q91YE5 PMID:19578370; IPI with UniProtKB:P04797 PMID:20972425; ISO; IEA
- Rfc4 (replication factor C (activator 1) 4): enables, IPI with Rtel1 PMID:24115439
- Mef2d (myocyte enhancer factor 2D): enables, IPI with Kdm1a PMID:20833138; IEA
- Marchf7 (membrane associated ring-CH-type finger 7): enables, IPI with Usp9x PMID:18410486; IPI with UniProtKB:Q93009 PMID:18410486
- Ugt1a1 (UDP glucuronosyltransferase 1 family, polypeptide A1): enables, IBA; ISO; IEA
- Nr2e1 (nuclear receptor subfamily 2, group E, member 1): enables, IPI with Kdm1a PMID:20123967
- Gapdh (glyceraldehyde-3-phosphate dehydrogenase): enables, IPI with Cth PMID:19903941
- Wwox (WW domain-containing oxidoreductase): enables, IPI with Hyal2 PMID:19366691; IEA; ISO
- Mylk (myosin, light polypeptide kinase): enables, IPI with Agbl4 PMID:21074048; IPI with Agbl1 PMID:21074048; IPI with Agtpbp1 PMID:21074048
- Rps19bp1 (ribosomal protein S19 binding protein 1): enables, IBA; IEA; ISO
- Hyal2 (hyaluronoglucosaminidase 2): enables, IPI with Wwox PMID:19366691; IEA; ISO
- Pold1 (polymerase (DNA directed), delta 1, catalytic subunit): enables, IPI with Rtel1 PMID:24115439
- Notch3 (notch 3): enables, IPI with UniProtKB:Q9NWT6 PMID:17573339; IEA
- Pcna (proliferating cell nuclear antigen): enables, IPI with Rtel1 PMID:24115439; IEA; ISO
- Laptm5 (lysosomal-associated protein transmembrane 5): enables, IPI with Tnfaip3 PMID:22733818
- Asb4 (ankyrin repeat and SOCS box-containing 4): enables, IPI with UniProtKB:Q9NWT6 PMID:17636018
- Notch1 (notch 1): enables, IPI with UniProtKB:Q9NWT6 PMID:17573339; IPI with UniProtKB:Q9NWT6 PMID:18299578
- Ppp3r1 (protein phosphatase 3, regulatory subunit B, alpha isoform (calcineurin B, type I)): enables, IPI with Ppp3ca PMID:20639889
- Rcor1 (REST corepressor 1): enables, IPI with Kdm1a (has input Kdm1a) PMID:24843136
- Rb1 (RB transcriptional corepressor 1): enables, IPI with UniProtKB:Q9R144 PMID:16616919
- Tspan15 (tetraspanin 15): enables, IPI with UniProtKB:Q10741 PMID:23035126; IEA; ISO
- Cacna1c (calcium channel, voltage-dependent, L type, alpha 1C subunit): enables, IPI with Pde4b (occurs in heart) PMID:21670503; IPI with Pde4d (occurs in heart) PMID:21670503
- Cotl1 (coactosin like F-actin binding protein 1): enables, IPI with UniProtKB:P09917 PMID:11785969; ISO
- Atp2a2 (ATPase, Ca++ transporting, cardiac muscle, slow twitch 2): enables, IPI with Pde4d (occurs in heart) PMID:21903937; IEA; ISO
- Igbp1 (immunoglobulin (CD79A) binding protein 1): enables, IPI with UniProtKB:O15344 PMID:11806752; IPI with UniProtKB:Q9UJV3 PMID:11806752
- Ryr1 (ryanodine receptor 1, skeletal muscle): enables, IPI with Fkbp1a (occurs in skeletal muscle tissue) PMID:19198614
- Cdh2 (cadherin 2): enables, IPI with Mmp24 PMID:24952463
- Mcm2 (minichromosome maintenance complex component 2): enables, IPI with Rtel1 PMID:24115439
- Lamb1 (laminin B1): enables, IPI with Ache (has input Ache) PMID:15474030
- Hspa9 (heat shock protein family A (Hsp70) member 9): enables, IPI with UniProtKB:P53602 PMID:12646231
- Tuba4a (tubulin, alpha 4A): enables, IPI with UniProtKB:P91153 PMID:23874210
- Scarb2 (scavenger receptor class B, member 2): enables, IPI with Gba1 PMID:18022370; IEA; ISO
- Tspan10 (tetraspanin 10): enables, IPI with UniProtKB:Q10741 PMID:23035126; IEA; ISO

Genes annotated directly: enables, ISO (152):
Ttn, Ptges3, Akap6, Thy1, Alox5ap, Ptk2b, Cyp2c50, Pparg, Ppp1r3c, Pms1, Timm44, Xrcc4, Duoxa1, Abl2, Mapk8, Ncoa6, Ank1, Hmga2, Capn1, Akt1, Serpinb3c, Plscr2, Cycs, Cyp2c38, Esr2,
Wdr70, Birc5, Cyp2a4, Gstm3, Grb2, Prmt1, Nos1, Rnf146, Fkbp1a, Acsl6, Glud1, Snx12, U2af2, Ranbp9, Plg, Cyp2a12, Pcbp2, Mapk14, Mta1, Calu, Cyp2a5, Zfhx3, Sumo1, Ndufaf7, Slc18a2,
Cbx1, Prkab2, Gbp2b, Daxx, Mst1, Dym, Ldb3, Gcsh, Ppp2ca, Cyp3a13, Prkca, Pde4d, Plscr1, Cyp2c29, Ddx5, Fxn, Cyp2c39, Lyn, Slc25a4, Msh3, Rassf9, Pus7, Il6ra, Gstm1, Plcd1,
Uhmk1, Npm1, Sirt3, Egln1, Slc12a3, Hmox1, Ugt1a5, Nme2, Plscr1l1, Slc4a2, Atp5if1, Serpinb3d, Rps2, Vsir, Hmga1, Grin1, Cuta, Snw1, Oaz1, Kalrn, Stat1, Fntb, Alb, Gbp2, Atxn10,
Ppp3ca, Atf7, Ccs, Ppp1r3d, Mid2, Slc18a1, Parp1, Aip, Serpinb3b, Cyp2a22, Slc4a3, Timm17a, Pdcd2, Eno1, Got2, App, Pebp1, Pex5, Hk3, Gstm2, Trio, Cyp2c37, Hspa1a, Vhl, Pbp2,
Gstm6, Ppid, Hnrnph1, Tnks2, Eif2ak3, Ank2, Slc4a1, Mecp2, Nme1, Timm23, Syne1, Sry, Nlrp1b, Serpinb3a, Capn3, Bcr, Gmps, Vapb, Ilf3, Hspa1b, Brd4, Txn1, Prtn3, Snca, Trak2,
Cbx3, Serinc1

Genes annotated directly: enables, IEA; ISO (184):
A2m, Abcd1, Abl1, Adora2a, Akirin2, Apba3, Apoa1, Apoa2, Apoa5, Apoe, Arpc4, Arrb2, Atf6, Atg3, Axin1, Axin2, Bace1, Blnk, Blzf1, Brca1, Cad, Casc3, Cat, Cav1, Cbs,
Cbx4, Ccar2, Ccnd1, Cd4, Cd40, Cftr, Cnot12, Cpsf1, Creb1, Csf3, Ctnnbl1, Cyb5a, Cyp1a2, Cyp2e1, Dcph1, Ddc, Dffb, Dis3l, Dtx3l, Duoxa2, Dvl1, Egfr, Ern1, Flcn, Fnip1,
Fnta, Gmppa, Golph3, Gstm4, Gstm5, Gstm7, H2ax, Hdac1, Hdac10, Hdac3, Hdac6, Hif1a, Hinfp, Hnrnpul1, Hoxa9, Hspa2, Hspa5, Hspd1, Iqcb1, Jun, Jund, Kmt2e, Kpnb1, Krt79, Lamp1,
Lamp2, Lonp2, Luc7l2, Macroh2a1, Map2k7, Map3k13, Marchf6, Mat2b, Mcm8, Mcm9, Mdm2, Mdm4, Mettl6, Mid1, Mlec, Mlh1, Msh6, Msn, Mst1r, N4bp2l2, Nedd4, Nfkbia, Nkx2-1, Nop14, Noxa1,
Noxo1, Npc2, Nr5a1, Ogg1, Park7, Parp14, Parp9, Pawr, Pcca, Pdgfrb, Pex7, Pgr, Phb1, Phf6, Phldb3, Pias1, Pkp3, Plaur, Plscr4, Polb, Prkcd, Prkce, Prkch, Prkn, Prkra,
Psenen, Pten, Ptgs2, Ptpn1, Pycard, Rac1, Rack1, Rad51, Rad9a, Raf1, Rara, Rbm47, Rpa2, Rps3, Rxra, Sars1, Scn5a, Scnm1, Selenos, Slc27a2, Slpi, Snrpd3, Sort1, Spdl1, Sqstm1,
Stbd1, Stc2, Stub1, Suds3, Supt5, Taf10, Tal1, Tarbp2, Tbp, Tep1, Terf2, Tfeb, Tgfb1, Th, Thrb, Tmsb4x, Traf2, Trf, Trp53, Tspyl1, Tulp3, Tut1, Ube2i, Usf1, Usp22,
Vopp1, Wdr76, Xrcc1, Yes1, Ywhab, Ywhah, Zfp346, Zfp36, Znhit6

Genes annotated directly: enables, IEA (8):
- Kit (Kit proto-oncogene receptor tyrosine kinase)
- Mef2a (myocyte enhancer factor 2A)
- Mef2b (myocyte enhancer factor 2B)
- Mef2c (myocyte enhancer factor 2C)
- Rasa1 (RAS p21 protein activator 1)
- Tnfaip3 (tumor necrosis factor, alpha-induced protein 3)
- Traf3 (TNF receptor-associated factor 3)
- Traf4 (TNF receptor associated factor 4)

Genes annotated directly: enables, ISO; IEA (27):
- Igf2r (insulin-like growth factor 2 receptor)
- Sod1 (superoxide dismutase 1, soluble)
- Phkg2 (phosphorylase kinase, gamma 2 (testis))
- Ppp1r3b (protein phosphatase 1, regulatory subunit 3B)
- Smad3 (SMAD family member 3)
- Gldc (glycine decarboxylase)
- Gckr (glucokinase regulatory protein)
- Npm2 (nucleophosmin/nucleoplasmin 2)
- Por (cytochrome p450 oxidoreductase)
- Capn2 (calpain 2)
- Ephx1 (epoxide hydrolase 1, microsomal)
- Cyp1a1 (cytochrome P450, family 1, subfamily a, polypeptide 1)
- Hspa8 (heat shock protein family A (Hsp70) member 8)
- Sod2 (superoxide dismutase 2, mitochondrial)
- Phkg1 (phosphorylase kinase gamma 1)
- Src (src proto-oncogene, non-receptor tyrosine kinase)
- Esr1 (estrogen receptor 1 (alpha))
- Cav3 (caveolin 3)
- Acat1 (acetyl-Coenzyme A acetyltransferase 1)
- Arrb1 (arrestin, beta 1)
- P4hb (prolyl 4-hydroxylase, beta polypeptide)
- Fyn (Fyn proto-oncogene, Src family tyrosine kinase)
- Crk (Crk proto-oncogene, adaptor protein)
- Eno2 (enolase 2, gamma neuronal)
- Dynll1 (dynein light chain LC8-type 1)
- Ywhae (tyrosine 3-monooxygenase/tryptophan 5-monooxygenase activation protein, epsilon polypeptide)
- Ehhadh (enoyl-Coenzyme A, hydratase/3-hydroxyacyl Coenzyme A dehydrogenase)

Genes annotated directly: enables, ISS; IEA; ISO (12):
- Dhcr24 (24-dehydrocholesterol reductase)
- Plce1 (phospholipase C, epsilon 1)
- Hacd3 (3-hydroxyacyl-CoA dehydratase 3)
- Foxo4 (forkhead box O4)
- Hacd4 (3-hydroxyacyl-CoA dehydratase 4)
- Ppp3cb (protein phosphatase 3, catalytic subunit, beta isoform)
- Hdhd2 (haloacid dehalogenase-like hydrolase domain containing 2)
- Plcb1 (phospholipase C, beta 1)
- Hacd2 (3-hydroxyacyl-CoA dehydratase 2)
- Eif4e (eukaryotic translation initiation factor 4E)
- Prmt8 (protein arginine N-methyltransferase 8)
- Btg1 (BTG anti-proliferation factor 1)

Genes annotated directly: enables, ISS; ISO (6):
- Cabyr (calcium binding tyrosine phosphorylation regulated)
- Cntnap2 (contactin associated protein-like 2)
- Hacd1 (3-hydroxyacyl-CoA dehydratase 1)
- Hlcs (holocarboxylase synthetase (biotin- [propriony-Coenzyme A-carboxylase (ATP-hydrolysing)] ligase))
- Nlrp1a (NLR family, pyrin domain containing 1A)
- Nod2 (nucleotide-binding oligomerization domain containing 2)

Genes annotated directly: enables, IBA; ISO (6):
- Ugt1a6b (UDP glucuronosyltransferase 1 family, polypeptide A6B)
- Ugt1a2 (UDP glucuronosyltransferase 1 family, polypeptide A2)
- Ugt1a9 (UDP glucuronosyltransferase 1 family, polypeptide A9)
- Ugt1a7c (UDP glucuronosyltransferase 1 family, polypeptide A7C)
- Ugt1a8 (UDP glucuronosyltransferase 1 family, polypeptide A8)
- Ugt1a6a (UDP glucuronosyltransferase 1 family, polypeptide A6A)

Complexes and other annotated entities (1):
- RB1-E2F1-DP1 transcriptional repressor complex: enables, IPI with UniProtKB:Q9R144 PMID:16616919

GO term: enzyme binding
Binding to an enzyme, a protein with catalytic activity.
Identifier: GO:0019899
Parent terms: is a protein binding
Child terms with annotated genes: protease binding (192); adenylate cyclase binding (16); DEAD/H-box RNA helicase binding (10); kinase binding (904); phosphatase binding (247); thioesterase binding (10); succinate-semialdehyde dehydrogenase binding (1); acrosin binding (4); histone acetyltransferase binding (30); glutamate-cysteine ligase catalytic subunit binding (1); zymogen binding (3); lipase binding (11); histone deacetylase binding (140); phospholipase binding (29); small protein activating enzyme binding (5); ubiquitin-like protein ligase binding (340); ubiquitin-like protein conjugating enzyme binding (35); DNA topoisomerase binding (4); GTP cyclohydrolase binding (1); nitric-oxide synthase binding (23); GTPase binding (342); ATPase binding (101); RNA polymerase binding (90); DNA polymerase binding (23); histone methyltransferase binding (19); deaminase binding (1)
